Organism: Danio rerio
Source: Alliance of Genome Resources disease annotations
Evidence codes: IEA electronic annotation

Associated genes (21):
- rasa1a (RAS p21 protein activator (GTPase activating protein) 1a): implicated via orthology, IEA based on RASA1 (Hsa)
- smo (smoothened, frizzled class receptor): marker via orthology, IEA based on SMO (Hsa) | implicated via orthology, IEA based on SMO (Hsa)
- ptch2 (patched 2): implicated via orthology, IEA based on PTCH2 (Hsa), Ptch1 (Mmu)
- cd28 (CD28 molecule): implicated via orthology, IEA based on CTLA4 (Hsa)
- shhb (sonic hedgehog signaling molecule b): implicated via orthology, IEA based on SHH (Hsa)
- vdra (vitamin D receptor a): marker via orthology, IEA based on VDR (Hsa)
- bap1 (BRCA1 associated deubiquitinase 1): implicated via orthology, IEA based on BAP1 (Hsa)
- tp53 (tumor protein p53): marker via orthology, IEA based on TP53 (Hsa)
- rpe65c (retinoid isomerohydrolase RPE65 c): marker via orthology, IEA based on RPE65 (Hsa)
- vdrb (vitamin D receptor b): marker via orthology, IEA based on VDR (Hsa)
- rpe65a (retinoid isomerohydrolase RPE65 a): marker via orthology, IEA based on RPE65 (Hsa)
- shha (sonic hedgehog signaling molecule a): implicated via orthology, IEA based on SHH (Hsa)
- ctcf (CCCTC-binding factor (zinc finger protein)): implicated via orthology, IEA based on CTCF (Hsa)
- rpe65b (retinoid isomerohydrolase RPE65 b): marker via orthology, IEA based on RPE65 (Hsa)
- oca2 (oculocutaneous albinism II): implicated via orthology, IEA based on OCA2 (Hsa)
- xrcc6 (X-ray repair cross complementing 6): marker via orthology, IEA based on XRCC6 (Hsa)
- rasa1b (RAS p21 protein activator (GTPase activating protein) 1b): implicated via orthology, IEA based on RASA1 (Hsa)
- xrcc5 (X-ray repair complementing 5): marker via orthology, IEA based on XRCC5 (Hsa)
- ptch1 (patched 1): implicated via orthology, IEA based on PTCH1 (Hsa), Ptch1 (Mmu) | marker via orthology, IEA based on PTCH1 (Hsa)
- ogg1 (8-oxoguanine DNA glycosylase): marker via orthology, IEA based on OGG1 (Hsa)
- crnkl1 (crooked neck pre-mRNA splicing factor 1): implicated via orthology, IEA based on CRNKL1 (Hsa)

Further genes annotated to more specific terms (2):
- gli1 (GLI family zinc finger 1)
- sufu (suppressor of fused homolog (Drosophila))

Disease: basal cell carcinoma
A skin carcinoma affecting basal cells.
Identifier: DOID:2513
Synonyms: Basal Cell Cancer; basal cell cancers; basal cell carcinoma of skin; basal cell carcinomas; basal cell epithelioma; Basal Cell Epitheliomas
Parent terms: is a skin carcinoma; is a Basal Cell Neoplasms
Child terms with annotated genes: basaloid squamous cell carcinoma (1); Multiple Basal Cell Carcinoma (7)
